Mesobuthus eupeus: curated Gene Ontology annotations
Source: UniProt-GOA
Evidence codes: EXP inferred from experiment; IDA direct assay; ISS sequence or structural similarity

potassium channel inhibitor activity (molecular function, GO:0019870)
- P86396 (Potassium channel toxin alpha-KTx 3.13): enables, IDA PMID:20713119

sodium channel inhibitor activity (molecular function, GO:0019871)
- P86408 (Sodium channel neurotoxin MeuNaTxalpha-1): enables, IDA PMID:21969612

extracellular region (cellular component, GO:0005576)
- P60270 (Insectotoxin-I5): located in, EXP PMID:9891977
- C0HJQ8 (Potassium channel toxin alpha-KTx 1.16): located in, EXP PMID:25792741
- P86396: located in, IDA PMID:20713119
- C0HJQ5 (Potassium channel toxin alpha-KTx 8.7): located in, EXP PMID:25792741
- P86406 (MeuNaTxbeta-1): located in, EXP PMID:29770866
- C0HJQ4 (Potassium channel toxin alpha-KTx 3.18): located in, EXP PMID:25792741
- G4WFQ2 (Sodium channel neurotoxin MeuNaTxalpha-13): located in, EXP PMID:21969612
- P86408: located in, IDA PMID:21969612
- E7CZZ1 (Sodium channel neurotoxin MeuNaTxalpha-12): located in, EXP PMID:21969612
- E7CZZ0 (Sodium channel neurotoxin MeuNaTxalpha-11): located in, EXP PMID:21969612
- P86405 (Sodium channel neurotoxin MeuNaTxalpha-5): located in, EXP PMID:21969612
- D8UWD5 (Sodium channel neurotoxin MeuNaTxalpha-8): located in, EXP PMID:21969612
- C0HJQ6 (Potassium channel toxin alpha-KTx 3.19): located in, EXP PMID:25792741
- P09981 (Alpha-like toxin BeM9): located in, EXP PMID:6497916
- F6K6F3 (Antimicrobial peptide MeuNaTxbeta-2): located in, EXP PMID:29770866
- E7CZY8 (Sodium channel neurotoxin MeuNaTxalpha-3): located in, EXP PMID:21969612
- P86403 (Sodium channel neurotoxin MeuNaTxalpha-2): located in, EXP PMID:21969612
- D8UWD8 (Sodium channel neurotoxin MeuNaTxalpha-9): located in, EXP PMID:21969612
- R4H5E1 (Antimicrobial peptide MeuNaTxbeta-4): located in, EXP PMID:29770866
- P60268 (Insectotoxin-I3): located in, EXP PMID:9891977
- A9XE60 (Potassium channel toxin MeuTXK-beta-1): located in, EXP PMID:20045493
- E7CZY9 (Sodium channel neurotoxin MeuNaTxalpha-6): located in, EXP PMID:21969612
- D8UWD6 (Sodium channel neurotoxin MeuNaTxalpha-10): located in, EXP PMID:21969612
- P60269 (Insectotoxin-I4): located in, EXP PMID:9891977
- E7D082 (Sodium channel neurotoxin MeuNaTxalpha-5*): located in, EXP PMID:21969612
- D8UWD3 (Sodium channel neurotoxin MeuNaTxalpha-7): located in, EXP PMID:21969612
- P86400 (Potassium channel toxin alpha-KTx 8.6): located in, EXP PMID:20889474
- C0HJQ7 (Potassium channel toxin alpha-KTx 1.17): located in, EXP PMID:25792741
- E4VP43 (Potassium channel toxin MeuTXKalpha2): located in, ISS
- Q9BKB7 (Potassium channel toxin gamma-KTx 2.1): located in, EXP PMID:11136720
